Disease: autosomal recessive intellectual developmental disorder 69
Species: Xenopus tropicalis
Database: Alliance of Genome Resources disease annotations
Description: An autosomal recessive intellectual developmental disorder that has material basis in homozygous mutation in the ZBTB11 gene on chromosome 3q12.
Identifier: DOID:0081230
Synonyms: mental retardation, autosomal recessive 69; MRT69; NEDMCB; neurodevelopmental disorder with progressive movement abnormalities, cognitive decline, and brain abnormalities; ZBTB11-RELATED CONDITION
Parent terms: is a autosomal recessive intellectual developmental disorder
Evidence codes: IEA electronic annotation

Associated genes (1):
- zbtb11 (zinc finger and BTB domain containing 11): implicated via orthology, IEA based on ZBTB11 (Hsa)
